# LIOTHYRONINE

Organism: Homo sapiens
Source: Probes & Drugs

Targets (43):
- SLCO1C1 (solute carrier organic anion transporter family member 1C1): cellular pActivity 4.62
- GABRE (gamma-aminobutyric acid type A receptor subunit epsilon): biochemical pActivity 4.64
- GABRG1 (gamma-aminobutyric acid type A receptor subunit gamma1): biochemical pActivity 4.64
- GABRB3 (gamma-aminobutyric acid type A receptor subunit beta3): biochemical pActivity 4.64
- MAPT (microtubule associated protein tau): biochemical pActivity 5.57
- TGR: biochemical pActivity 4.3
- L3MBTL1 (L3MBTL histone methyl-lysine binding protein 1): biochemical pActivity 4.55
- NPSR1 (neuropeptide S receptor 1): biochemical pActivity 6.1
- BLM (BLM RecQ like helicase): biochemical pActivity 4.6
- GABRA2 (gamma-aminobutyric acid type A receptor subunit alpha2): biochemical pActivity 4.64
- GABRQ (gamma-aminobutyric acid type A receptor subunit theta): biochemical pActivity 4.64
- MCL1 (MCL1 apoptosis regulator, BCL2 family member): biochemical pActivity 4.83
- RORC (RAR related orphan receptor C): biochemical pActivity 4.9
- GABRA1 (gamma-aminobutyric acid type A receptor subunit alpha1): biochemical pActivity 4.64
- GABRB2 (gamma-aminobutyric acid type A receptor subunit beta2): biochemical pActivity 4.64
- PCNA (proliferating cell nuclear antigen): antagonist; biochemical pActivity 5.77
- AMPC: biochemical pActivity 5.25
- GABRA3 (gamma-aminobutyric acid type A receptor subunit alpha3): biochemical pActivity 4.64
- GHSR (growth hormone secretagogue receptor): biochemical pActivity 4.99
- SLCO1A4: cellular pActivity 4.3
- GABRG2 (gamma-aminobutyric acid type A receptor subunit gamma2): biochemical pActivity 4.64
- POLB (DNA polymerase beta): biochemical pActivity 4.7
- ADORA1 (adenosine A1 receptor): biochemical pActivity 5.53; cellular pActivity 6.5
- GABRA4 (gamma-aminobutyric acid type A receptor subunit alpha4): biochemical pActivity 4.64
- ALOX12 (arachidonate 12-lipoxygenase, 12S type): biochemical pActivity 4.95
- GABRD (gamma-aminobutyric acid type A receptor subunit delta): biochemical pActivity 4.64
- GABRG3 (gamma-aminobutyric acid type A receptor subunit gamma3): biochemical pActivity 4.64
- KMT2A (lysine methyltransferase 2A): biochemical pActivity 5.1
- LMNA (lamin A/C): biochemical pActivity 5.25
- MEN1 (menin 1): biochemical pActivity 5.1
- GABRB1 (gamma-aminobutyric acid type A receptor subunit beta1): biochemical pActivity 4.64
- F2 (coagulation factor II, thrombin): biochemical pActivity 8.92; cellular pActivity 8.57
- PPARG (peroxisome proliferator activated receptor gamma): biochemical pActivity 6.15; cellular pActivity 5.24
- ABCB11 (ATP binding cassette subfamily B member 11): biochemical pActivity 4.53
- THRA (thyroid hormone receptor alpha): agonist; biochemical pActivity 10.0; cellular pActivity 8.7
- HIF1A (hypoxia inducible factor 1 subunit alpha): biochemical pActivity 5.0
- GABRA5 (gamma-aminobutyric acid type A receptor subunit alpha5): biochemical pActivity 4.64
- GABRA6 (gamma-aminobutyric acid type A receptor subunit alpha6): biochemical pActivity 4.64
- GABRP (gamma-aminobutyric acid type A receptor subunit pi): biochemical pActivity 4.64
- HPGD (15-hydroxyprostaglandin dehydrogenase): biochemical pActivity 4.55
- USP2 (ubiquitin specific peptidase 2): biochemical pActivity 4.62
- THRB (thyroid hormone receptor beta): agonist; biochemical pActivity 10.1; cellular pActivity 8.64
- ALDH1A1 (aldehyde dehydrogenase 1 family member A1): biochemical pActivity 5.2
